Organism: Homo sapiens
Source: TransmiR v3, ChIP-seq

Level 1: binding at a predicted promoter (84):
- hsa-mir-10393
- hsa-mir-10396a
- hsa-mir-10396b
- hsa-mir-10401
- hsa-mir-10523
- hsa-mir-12129
- hsa-mir-12136
- hsa-mir-1250
- hsa-mir-1293
- hsa-mir-1296
- hsa-mir-1909
- hsa-mir-330
- hsa-mir-338
- hsa-mir-339
- hsa-mir-34a
- hsa-mir-3646
- hsa-mir-3648-1
- hsa-mir-3648-2
- hsa-mir-3675
- hsa-mir-3945
- hsa-mir-3975
- hsa-mir-4322
- hsa-mir-4464
- hsa-mir-4470
- hsa-mir-4477a
- hsa-mir-4477b
- hsa-mir-4484
- hsa-mir-4493
- hsa-mir-4506
- hsa-mir-4513
- hsa-mir-4521
- hsa-mir-4530
- hsa-mir-4632
- hsa-mir-4638
- hsa-mir-4654
- hsa-mir-4659b
- hsa-mir-4686
- hsa-mir-4728
- hsa-mir-4746
- hsa-mir-4747
- hsa-mir-4748
- hsa-mir-491
- hsa-mir-548aw
- hsa-mir-548s
- hsa-mir-548u
- hsa-mir-556
- hsa-mir-569
- hsa-mir-607
- hsa-mir-6090
- hsa-mir-6132
- hsa-mir-620
- hsa-mir-629
- hsa-mir-638
- hsa-mir-6504
- hsa-mir-6529
- hsa-mir-657
- hsa-mir-661
- hsa-mir-6724-1
- hsa-mir-6724-3
- hsa-mir-6724-4
- hsa-mir-6729
- hsa-mir-6731
- hsa-mir-6734
- hsa-mir-6741
- hsa-mir-6745
- hsa-mir-6779
- hsa-mir-6790
- hsa-mir-6793
- hsa-mir-6794
- hsa-mir-6796
- hsa-mir-6837
- hsa-mir-6846
- hsa-mir-6859-1
- hsa-mir-6885
- hsa-mir-6891
- hsa-mir-7-3
- hsa-mir-7107
- hsa-mir-7159
- hsa-mir-760
- hsa-mir-7846
- hsa-mir-7854
- hsa-mir-7855
- hsa-mir-8089
- hsa-mir-9898

Level 2: binding at a promoter supported by high-throughput data (35):
hsa-mir-1184-1, hsa-mir-1233-1, hsa-mir-1233-2, hsa-mir-1236, hsa-mir-1306, hsa-mir-194-1, hsa-mir-21, hsa-mir-215, hsa-mir-3115, hsa-mir-3140, hsa-mir-3173, hsa-mir-3176, hsa-mir-3616, hsa-mir-3618, hsa-mir-3939, hsa-mir-4453, hsa-mir-4658, hsa-mir-4777, hsa-mir-4781, hsa-mir-4797, hsa-mir-5587, hsa-mir-600, hsa-mir-6508, hsa-mir-6726, hsa-mir-6736,
hsa-mir-6766, hsa-mir-6802, hsa-mir-6803, hsa-mir-6804, hsa-mir-6816, hsa-mir-6836, hsa-mir-6844, hsa-mir-6866, hsa-mir-6874, hsa-mir-7161

Transcription factor: ZNF24 (zinc finger protein 24)
